behavior
Homo sapiens, Harmonizome dataset GeneRIF Biological Term Annotations

The internally coordinated responses (actions or inactions) of whole living organisms (individuals or groups) to internal or external stimuli. (Gene Ontology, GO_0007610)

Set type: biological term
Association: gene-biological term associations from literature-supported statements describing functions of genes
Measurement: association by literature curation

Genes (756):
ABCB1, ABCC2, ABCG1, ABL1, ACE, ACKR3, ACTA2, ACTR8, ADAM10, ADAM12, ADAM17, ADCYAP1R1, ADH1B, ADIPOQ, ADORA2A, ADORA3, ADRA2A, ADRB2, AFP, AGAP2, AGER, AHI1, AKAP5, AKT1, AKTIP,
ALB, ALCAM, ALDH1A1, ALDH2, ALK, AMPH, ANGPT1, ANGPT2, ANKK1, ANXA6, AP4M1, APAF1, APC, APLN, APOA1, APOA2, APOB, APOE, APP, APTX, AQP3, AR, AREG, ARHGEF6, ARRB2,
ASPH, ATAD2, ATF3, ATL2, ATOX1, ATP1A2, ATP7B, ATR, ATRX, ATXN3, AURKB, AVPR1A, AXIN2, AXL, B3GALT4, B3GNT3, BCHE, BCL2, BCL2L1, BCL6, BCR, BDNF, BIRC3, BIRC5, BMI1,
BMP4, BRAF, BRCA1, BSG, BTG1, C1GALT1, CA2, CACNA1C, CADM1, CALD1, CALM1, CAMK4, CAP1, CARTPT, CASP3, CASP9, CASQ2, CAV1, CBL, CBR3, CBS, CBX5, CCK, CCL2, CCN2,
CCND1, CCR4, CD151, CD177, CD24, CD27, CD274, CD38, CD44, CD47, CDC6, CDC73, CDCP1, CDH1, CDH11, CDH13, CDH17, CDH2, CDK2, CDKN1B, CDKN2A, CDKN2C, CDKN2D, CDT1, CEACAM1,
CEACAM6, CEBPB, CELF1, CHEK2, CHI3L1, CHIA, CHIT1, CHP2, CHRM2, CHRM4, CHRNA3, CHRNA4, CHRNA5, CHRNA6, CHRNA7, CHRNB2, CHRNB3, CKB, CKM, CKS1B, CLASP1, CLASP2, CLDN1, CLDN5, CLOCK,
CLU, CNR1, COL4A2, COL6A6, COMT, COPS5, CREB1, CREBZF, CRH, CRHBP, CRHR1, CRIPTO, CRP, CRYAA, CSF1, CSTB, CTAGE1, CTBP2, CTBS, CTCF, CTLA4, CTNNAL1, CTNNB1, CTSD, CUL4A,
CXCL12, CXCL16, CXCL8, CXCR4, CXCR6, CYFIP1, CYP19A1, CYP1A1, CYP27B1, CYP2A6, CYP2C19, CYP2D6, CYP3A4, DAG1, DAO, DAOA, DAXX, DBH, DBX1, DDC, DDIT4, DHFR, DKK3, DLL4, DPP4,
DPYD, DRD1, DRD2, DRD3, DRD4, DST, DVL2, EDN1, EDN2, EDNRA, EFNA1, EFNB2, EGFR, EGLN1, EGLN2, EGLN3, EGR1, ENG, EPAS1, EPB41, EPHA2, EPHA7, EPHB2, EPO, EPOR,
ERAP1, ERBB2, ERBB3, ERG, ESM1, ESR1, ESR2, ETS1, EZH2, EZR, F11R, F2R, FABP4, FABP6, FADD, FAP, FASLG, FASN, FBN1, FBXL5, FCGR2B, FCGR3A, FECH, FERMT3, FGF17,
FGF18, FGF8, FGFR2, FHL2, FHOD1, FKBP5, FLNA, FLT1, FMR1, FN1, FOS, FOXO1, FOXO3, FOXP2, FOXP3, FOXQ1, FPGS, FSCN1, FSHR, FST, FTO, FUT7, FXYD5, GAB1, GABRA2,
GABRA4, GAL, GALNT2, GALNT7, GALP, GAS6, GBA2, GCG, GFAP, GH1, GHRL, GHSR, GJB6, GLI1, GLI2, GLRA1, GNB3, GNMT, GOLM1, GPC3, GPNMB, GRB7, GRIA1, GRIN2A, GRIN2B,
GSK3A, GSK3B, GSTM1, GSTM4, GSTP1, GTF2H5, GUCY2D, H2AX, HASPIN, HCRT, HDAC1, HDAC2, HDLBP, HERC5, HGF, HIF1A, HIPK2, HMGB1, HMGN1, HMMR, HOTAIR, HPSE, HRAS, HRH3, HSF1,
HSPB1, HSPG2, HTATIP2, HTR1A, HTR1B, HTR2A, HTR2C, HTR3A, HTR3B, HTR4, HTR6, HTT, HYAL1, ID1, ID4, IDH2, IFNA1, IFNB1, IFNG, IGF1, IGF1R, IGF2, IGF2-AS, IGF2BP3, IGF2R,
IGFBP3, IGH, IKBKB, IL10, IL1A, IL1B, IL1RN, IL21R, IL24, IL2RA, IL31, IL6, ILK, INA, INS, IRF6, IRS1, IRS4, ITGA3, ITGA5, ITGB1, ITGB2, ITGB3, ITGB5, ITM2B,
JAK2, JUN, JUP, KCNH2, KCNJ11, KCNJ2, KCNK17, KCNQ1, KDR, KIT, KRAS, KRT19, KRT8, L1CAM, LALBA, LAMA4, LAMA5, LCN2, LEF1, LEP, LEPR, LGALS1, LGALS3, LGALS3BP, LGALS7,
LIMK1, LIMK2, LINC00474, LIPE, LMNA, LNPEP, LOXL4, LPAR4, LPIN1, LRAT, LRP2, LRRK2, MACC1, MAD2L1, MAD2L1BP, MALT1, MANEA, MAOA, MAP1LC3B, MAPK1, MAPK3, MAPK8, MAPT, MARVELD2, MARVELD3,
MAVS, MC3R, MC4R, MCM2, MECP2, MERTK, MET, METAP1, MGMT, MIF, MIR10A, MIR126, MIR135A1, MIR143, MIR155, MIR18A, MIR21, MIR218-1, MIR218-2, MIR27A, MIR30A, MIR30B, MIR30D, MIR371A, MITF,
MKI67, MMP1, MMP10, MMP14, MMP2, MMP26, MMP7, MMP9, MPRIP, MRE11, MS4A1, MSLN, MST1R, MTA1, MTDH, MTOR, MUC1, MUC16, MUM1, MYB, MYC, MYCL, MYCN, NAB2, NADK,
NAMPT, NANOG, NBN, NCF4, NCSTN, NDC80, NELFE, NEO1, NEWENTRY, NF2, NFIL3, NFKB1, NFKBIA, NHERF1, NIPA1, NIPA2, NLGN1, NLRP6, NMS, NMU, NOD2, NOP53, NOS1, NOS3, NOTCH1,
NOTCH3, NOX1, NOX4, NPY, NR1H2, NR1H3, NR2C2, NR2E3, NR3C1, NR3C2, NRAS, NRXN1, NRXN3, NSD1, NTSR1, NUDT9, OCLN, OLFM4, OPRM1, OXT, OXTR, P2RY2, PAGE4, PALLD, PARP1,
PAX3, PAX7, PAX8, PBRM1, PCDH11Y, PCDH15, PCLO, PDCD1, PDCD4, PDGFRA, PDPN, PDYN, PEBP1, PECAM1, PER3, PHB1, PIK3CA, PIK3CD, PKD2L1, PKIB, PKLR, PKM, PLA2G2A, PLAU, PLAUR,
PLTP, PLXNB1, PLXND1, PNKD, POLB, POMC, POU5F1, PPARA, PPARG, PPP1R9B, PRKCA, PRKCB, PRKCQ, PRKD1, PRKD2, PRKN, PRL, PROM1, PROX1, PSEN1, PSMD10, PTCH1, PTEN, PTGER4, PTGS2,
PTHLH, PTK2, PTK2B, PTPN23, PTPRA, PTPRJ, PYY, RAB5A, RAB6C, RAC1, RAC3, RAI1, RAP1GAP, RASGRP3, RB1, RCAN1, RCC1, RELA, RET, RETN, RHD, RHOA, RIC3, RIF1, RIGI,
RLN3, RND3, ROCK1, RPA1, RUNX1, RYR2, S100A4, S100B, S1PR3, SALL4, SAR1A, SAR1B, SASH1, SAT1, SCN5A, SCN8A, SCNN1A, SDC1, SELENOP, SELL, SEMA3E, SEMA3G, SEMG1, SEMG2, SERPINB4,
SERPINB5, SERPINE1, SETDB1, SGCA, SH2B1, SH3BP1, SHANK2, SHBG, SHH, SIAH1, SIN3A, SIPA1, SIRT1, SIRT3, SLC16A4, SLC18A2, SLC1A3, SLC22A17, SLC22A5, SLC2A1, SLC2A3, SLC38A1, SLC40A1, SLC4A4, SLC6A2,
SLC6A3, SLC6A4, SLC9A1, SLPI, SMARCA2, SMARCB1, SNAI1, SNAP25, SNCA, SNCB, SNCG, SOCS3, SOD1, SOX11, SOX5, SP1, SPARC, SPHK1, SPP1, SPRR2A, SPRY2, SPTA1, SRC, SRF, ST3GAL1,
ST6GAL1, STAB1, STAT3, STAT5A, STAT5B, STAT6, STEAP1, STK11, SYCP3, SYK, SYNJ1, TAAR6, TAL1, TARBP2, TAS2R38, TAS2R4, TCIM, TEK, TERT, TFE3, TFF3, TGFB1, TGFB1I1, TGFBR2, TH,
THBS1, TIAM1, TIMP1, TIMP2, TIMP3, TJP1, TK1, TLE5, TLR9, TM4SF4, TMA7, TMEM132D, TMSB4X, TMTC3, TNF, TNFAIP3, TNFSF13, TNN, TOP2A, TOPBP1, TOR1A, TP53, TP63, TP73, TPH1,
TPH2, TPI1, TREM1, TRPC6, TRPM7, TSPAN1, TTC12, TTN, TUB, TUBGCP5, TYMP, TYMS, UCN, UGT2B10, USF2, UTS2, VAV1, VAV3, VCAN, VEGFA, VEGFC, VENTX, VHL, VN1R1, WFS1,
XCR1, XPC, YWHAE, ZAP70, ZEB1, ZKSCAN1
